Organism: Homo sapiens
Source: Enrichr library Virus-Host PPI P-HIPSTer 2020
Set type: human proteins that interact, or are predicted to interact, with a virus or viral protein
Resource: http://phipster.org/

Genes (108):
- AHCY (adenosylhomocysteinase)
- AP2A1 (adaptor related protein complex 2 subunit alpha 1)
- APP (amyloid beta precursor protein)
- ARHGEF11 (Rho guanine nucleotide exchange factor 11)
- ARHGEF4 (Rho guanine nucleotide exchange factor 4)
- ARRB2 (arrestin beta 2)
- ATM (ATM serine/threonine kinase)
- ATP1B1 (ATPase Na+/K+ transporting subunit beta 1)
- ATP5F1B (ATP synthase F1 subunit beta)
- B2M (beta-2-microglobulin)
- BAG3 (BAG cochaperone 3)
- BRCA1 (BRCA1 DNA repair associated)
- C2 (complement C2)
- C4BPA (complement component 4 binding protein alpha)
- C6 (complement C6)
- CBX5 (chromobox 5)
- CD4 (CD4 molecule)
- CD46 (CD46 molecule)
- CD55 (CD55 molecule (Cromer blood group))
- CD8A (CD8 subunit alpha)
- CDK2 (cyclin dependent kinase 2)
- CFB (complement factor B)
- CFH (complement factor H)
- CFHR4 (complement factor H related 4)
- CFHR5 (complement factor H related 5)
- CSMD1 (CUB and Sushi multiple domains 1)
- CSMD2 (CUB and Sushi multiple domains 2)
- CSMD3 (CUB and Sushi multiple domains 3)
- CSNK2A1 (casein kinase 2 alpha 1)
- CTNNB1 (catenin beta 1)
- CUL1 (cullin 1)
- CUL4B (cullin 4B)
- DAAM1 (dishevelled associated activator of morphogenesis 1)
- DIAPH1 (diaphanous related formin 1)
- DIDO1 (death inducer-obliterator 1)
- DYNC1H1 (dynein cytoplasmic 1 heavy chain 1)
- EGFR (epidermal growth factor receptor)
- EIF2A (eukaryotic translation initiation factor 2A)
- ELAVL1 (ELAV like RNA binding protein 1)
- ENAH (ENAH actin regulator)
- EP300 (EP300 lysine acetyltransferase)
- ESR1 (estrogen receptor 1)
- EVL (Enah/Vasp-like)
- EZR (ezrin)
- FASLG (Fas ligand)
- FBLN7 (fibulin 7)
- FBXO11 (F-box protein 11)
- FLNA (filamin A)
- FMNL1 (formin like 1)
- FN1 (fibronectin 1)
- GABBR1 (gamma-aminobutyric acid type B receptor subunit 1)
- GRB2 (growth factor receptor bound protein 2)
- GSK3B (glycogen synthase kinase 3 beta)
- HP (haptoglobin)
- ICAM1 (intercellular adhesion molecule 1)
- ICAM2 (intercellular adhesion molecule 2)
- ITGA4 (integrin subunit alpha 4)
- KIR3DS1 (killer cell immunoglobulin like receptor, three Ig domains and short cytoplasmic tail 1)
- LILRB1 (leukocyte immunoglobulin like receptor B1)
- LILRB2 (leukocyte immunoglobulin like receptor B2)
- MEX3C (mex-3 RNA binding family member C)
- MSN (moesin)
- NMT1 (N-myristoyltransferase 1)
- NPM1 (nucleophosmin 1)
- PAICS (phosphoribosylaminoimidazole carboxylase and phosphoribosylaminoimidazolesuccinocarboxamide synthase)
- PDE4D (phosphodiesterase 4D)
- PFAS (phosphoribosylformylglycinamidine synthase)
- PSMC1 (proteasome 26S subunit, ATPase 1)
- PSMC6 (proteasome 26S subunit, ATPase 6)
- RB1CC1 (RB1 inducible coiled-coil 1)
- RUVBL1 (RuvB like AAA ATPase 1)
- SELE (selectin E)
- SELL (selectin L)
- SELP (selectin P)
- SETD2 (SET domain containing 2, histone lysine methyltransferase)
- SFN (stratifin)
- SIRT1 (sirtuin 1)
- SMURF1 (SMAD specific E3 ubiquitin protein ligase 1)
- SOS2 (SOS Ras/Rho guanine nucleotide exchange factor 2)
- SQSTM1 (sequestosome 1)
- SRC (SRC proto-oncogene, non-receptor tyrosine kinase)
- SRPK2 (SRSF protein kinase 2)
- STAT1 (signal transducer and activator of transcription 1)
- STAT3 (signal transducer and activator of transcription 3)
- SUMO1 (small ubiquitin like modifier 1)
- SUMO2 (small ubiquitin like modifier 2)
- SVEP1 (sushi, von Willebrand factor type A, EGF and pentraxin domain containing 1)
- TAP2 (transporter 2, ATP binding cassette subfamily B member)
- TARS1 (threonyl-tRNA synthetase 1)
- TERF1 (telomeric repeat binding factor 1)
- TERF2 (telomeric repeat binding factor 2)
- TP53 (tumor protein p53)
- TRIB3 (tribbles pseudokinase 3)
- TRIM28 (tripartite motif containing 28)
- TTN (titin)
- UBC (ubiquitin C)
- VARS1 (valyl-tRNA synthetase 1)
- VCAM1 (vascular cell adhesion molecule 1)
- VCP (valosin containing protein)
- VSTM2B (V-set and transmembrane domain containing 2B)
- WASF1 (WASP family member 1)
- XPO1 (exportin 1)
- YWHAB (tyrosine 3-monooxygenase/tryptophan 5-monooxygenase activation protein beta)
- YWHAE (tyrosine 3-monooxygenase/tryptophan 5-monooxygenase activation protein epsilon)
- YWHAG (tyrosine 3-monooxygenase/tryptophan 5-monooxygenase activation protein gamma)
- YWHAH (tyrosine 3-monooxygenase/tryptophan 5-monooxygenase activation protein eta)
- YWHAQ (tyrosine 3-monooxygenase/tryptophan 5-monooxygenase activation protein theta)
- YWHAZ (tyrosine 3-monooxygenase/tryptophan 5-monooxygenase activation protein zeta)

Gene set: Coxsackievirus A20 full_polyprotein 1..2208
